Disease: Embolic Infarction, Middle Cerebral Artery
Species: Homo sapiens
Database: DisGeNET, all sources
UMLS: C0751847
Class: Disease or Syndrome

Score 0.3 or more (34):
ADORA1 ALOX5 ATF3 C3 SERPINH1 EDN1 FOS GABRA6 CXCL2 HSPD1 ICAM1 IGF1 IL1B IL6 IL6ST CXCR2 IL11 JUNB MMP9 NGF PLAT PLAU PLD1 S100A5 CCL2
CCL7 SOD2 STAT3 TNFAIP6 XDH FGF21 IL22 SMOX SPHK2

Score 0.1 to 0.3 (1):
IL6R
